Relations of Homo sapiens POU6F1 in MSigDB transcription factor motif sets, through Pathway Commons

POU6F1 controls expression of ABLIM1; ABLIM2; ADAM11; ADCYAP1; ASCL4; BAZ1A; BEGAIN; BNC2; C12orf57; C14orf39; C5; CACNA2D3; CADM1; CALCR; CAMK2D; CASQ2; CASZ1; CBLN1; CBX6; CCR3; CDAN1; CDH20; CELF2; CFL2; CHCHD7.
POU6F1 controls expression of CHD2; CILK1; CNMD; CNTLN; CNTN6; COL1A2; COL25A1; COMMD10; CREB5; CRH; CSRNP3; CTSK; CUX1; CXCL13; CXXC5; CYFIP2; DLX1; DRG1; DTNA; DTX3; DUSP1; EFEMP1; ELAVL2; EMC6; EMX2.
POU6F1 controls expression of EN1; EPC2; EPHB2; ERG; ERN1; ERVFC1-1; ETV1; ETV5; EYA1; FABP2; FABP4; FAM91A1; FBXO32; FBXW7; FEZF2; FGF13; FHL5; FOXN3; FOXP1; FOXP2; FSTL1; FYN; GMPR; GNB1L; GPR183.
POU6F1 controls expression of GPR3; GRB7; GRIK3; GRIK4; GRIN2B; GRPR; GTF2IRD1; GTPBP1; HIP1R; HMGN2; HORMAD2; HOXA11; HOXA2; HOXA5; HOXA7; HOXA9; HOXB4; HOXB6; HOXC4; HOXC5; HOXC6; HOXD4; HS3ST1; ID2; IKZF2.
POU6F1 controls expression of IL10; IL1RAPL1; INPPL1; IPO4; JOSD1; JPT2; KCNMA1; KCTD15; KLHL41; KLRG1; KRT10; KRT28; KTN1; LIPG; LMO3; LRMDA; LRRC15; LRTM1; MARCKS; MBNL1; MEIS1; MEIS2; MGAT4C; MPPED2; MYH4.
POU6F1 controls expression of MYH8; MYOG; MYT1; NCAM1; NDP; NEK6; NEUROG1; NFRKB; NGF; NR2F1; NR6A1; NSD1; NTF3; NTNG2; OFCC1; OLFML3; OTUD7B; OTX2; PALS2; PANK4; PAQR9; PCDH18; PCDH7; PCDHA3; PCTP.
POU6F1 controls expression of PDZRN4; PHOX2B; PITX2; PLAG1; POLR3C; POU2F1; POU4F1; PPARGC1A; PPM1L; PPP1R3A; PRDM13; PRICKLE2; PRIMA1; PRPS1L1; PTF1A; PTH1R; RADX; RBFOX2; RBMS1; RERE; RFX3; RHOBTB1; RILP; RNF115; RORA.
POU6F1 controls expression of RTL10; RTL3; RTN4; RTN4RL1; RTP1; S100PBP; SCG2; SEPHS1; SEPTIN4; SKIL; SLC12A8; SLC22A8; SLC25A51; SOBP; SOX14; SOX4; SOX5; SP6; SPAG9; STAG2; STAU1; STK32C; STOML2; SUCNR1; SYNPR.
POU6F1 controls expression of SYT5; TAX1BP3; TENM1; TENT5D; TFAP2D; TGIF1; TLL1; TMEM178A; TMEM179; TMIE; TMOD4; TNFSF13B; TOB1; TP53TG5; TRAF3; TRAM1; TRIM42; TSPAN2; TSPAN9; USP11; WARS2; WWP2; ZBTB18; ZBTB20; ZFHX3.
POU6F1 controls expression of ZFPM2; ZMAT4; ZNF385B.